Organism: Rattus norvegicus
Source: miEAA, miRWalk Diseases mature

microRNAs (2):
rno-let-7d-5p rno-miR-124-3p

microRNA set: Cocaine-Related Disorders
